ARX (aristaless related homeobox)
Homo sapiens, ChEA3 tissue library, retina

Content: genes co-expressed with the factor in samples of this tissue

Co-expressed genes (300):
CYP4F62P, LDHBP3, NPIPB6, RP4-801G22.3, IGLJ2, RP11-168P6.2, RP11-468N14.09, SEPTIN12, RP11-416L21.1, FCRL4, AC092159.1, XAGE2, RP1-92C4.1, HNRNPA1P67, KLK1, C16orf46, ACTBP9, RP4-775C13.1, SLC35F3, RPL32P34, RPSAP34, ANP32BP1, HSPD1P2, HMGA1P6, RPL26P31,
RP4-592A1.2, CHRNA9, HNRNPA1P42, NPC1L1, FCER2, MRRFP1, CDX2, CCDC169-SOHLH2, RP11-114H24.2, ACTBP1, HMGB3P17, RPA2P2, RTL9, AC019097.7, FAM209B, RPL3P12, RP5-836E8.1, AC007238.1, C19orf84, GOLGA6L17P, GAPDHP27, AC136616.1, RP11-472E5.3, REG3G, GAPDHP15,
OR2Q1P, RP11-417L14.1, SPDYC, AKAP17BP, SOFU1, LY6G6C, HMGB3P27, RP11-1072N2.2, API5P2, OR7E5P, OR7E105P, AC005094.2, RP1-102E24.6, LARP1P1, PDE4DIPP1, MTCO2P20, PRKACG, RP4-742C19.12, HNRNPA1P65, RP3-428A13.1, SLC9A3P2, C3orf86P, NPM1P11, NTF6A, RP11-259P15.1,
MRPL50P2, RP11-576N17.4, RP11-548K12.12, MIOX, RP11-212J19.1, AC016561.1, OR5AK4P, RP11-152F13.10, RP11-750I4.2, RP11-955H22.2, OR4K5, RP3-359N14.1, RP3-455H14.1, AC008850.3, OR10D3, Z95114.7, TTC24, ERVW-2, RP11-72M10.2, HNRNPA1P37, OR7E46P, OR5F2P, CTD-2117L12.3, OR5D14, RP11-435I3.1,
OR4X1, AP000593.6, GAPDHP53, RPEP2, SNRPGP6, IGLL4P, SLC20A1P1, MTND2P14, AP000351.13, FRG2IP, BNIP3P35, IGLV2-33, RP11-483E23.9, MTND3P17, RP11-388E23.4, OR51A2, CYP2A7P1, FABP12P1, RP11-132M7.2, FKBP4P8, RP11-294L11.1, RP11-395A23.1, RP11-169K19.1, RP11-1036E20.7, RP11-314A15.2,
IGLV10-67, TAAR9, MTND6P12, AC016629.7, HMGB3P5, RAB9BP1, RP11-568G20.2, RP11-340M11.1, OR10X1, GS1-600G8.4, RP11-393B14.2, IGHV3-63, MTND1P33, CTC-457E21.5, TXNP7, CSTP2, RPSAP62, OR8H2, MRPS15P1, HAUS4P1, RP11-758I14.2, RP11-192C21.3, MTCYBP8, IGKV1D-33, CTD-2282P23.1,
GPM6BP3, RP11-557C9.3, OR4R2P, SRRM1P2, SS18L2P2, KRT25, TRAV15, OR8U1, RP5-964H19.4, ELK1P1, DEFB112, LINC03052, IGHD3-16, POM121L8P, RP11-568J23.7, IGHV1OR15-9, SNRPGP11, RP11-405F3.2, RP11-483E23.7, RP11-178C3.7, RP11-341A22.1, IGKJ3, OR5BN2P, RP11-191A15.4, AL662852.1,
AL929561.1, BX248413.1, CR388407.1, CR547123.1, CR933783.1, AC106883.1, RP11-486M3.2, VN1R66P, OR11H2, AWAT1, KRTAP4-5, CTD-2314B22.2, OR10H1, RP11-95P2.4, RP11-613F22.7, RP11-216M21.4, MIPEPP2, OR51A4, ADAM20P3, RP11-697E23.1, HDGFL1, OR5G1P, OR4A46P, RP11-386M24.1, TRBV9,
OR4C15, ADGRE3, FKBP4P2, SDHCP1, AP000361.2, VN1R7P, RP1-43O17.1, RP11-453N3.7, RP5-937E21.1, OR10J1, MAPRE1P3, RP11-459O16.7, ADAM6, ARL2BPP7, TRMT112P1, USP24P1, OR10P1, KLF3P2, RP11-560A7.1, CTD-2353N24.1, DPH3P2, UBE2V1P11, CCNB1IP1P3, RP4-633H17.2, IGKV1OR2-2,
RP11-88E18.1, RP11-104C4.2, NF1P10, OR13F1, RP3-455E7.1, REXO1L8P, RP11-298E10.1, AC013269.5, OR10H5, B3GNT2P1, DDX6P1, RP11-101K23.1, KRTAP13-1, RP11-293B7.1, RPL31P33, ABCD1P3, HSD3BP1, CTD-2561J22.1, OR4F5, TAAR2, RP11-471G13.2, RP3-358H7.1, BNIP3P41, CTB-152G17.4, MTCO3P22,
OR5B1P, MTND3P5, IGKV5-2, OR4A41P, OR5H8, RP13-644M16.3, MARK2P11, GATA1, IGBP1P5, RP11-558F24.2, MTND4P31, OR6P1, SOST, SYNE4, MAGEB18, AC007969.4, PRAMEF32P, LARP7P4, CLDN25, VN1R4, RP11-56P9.4, CTD-2319I12.9, LRRC53, NF1P6, BNIP3P32,
THUMPD3P1, RNGTTP1, RP1-215K18.4, RP11-32B5.2, AC097499.2, RP11-382N13.1, RP13-278H16.2, SOHLH1, PRAMEF20, TNFSF8, ATP6V0CP2, HARBI1, EEF1GP6, SDR42E2, RP11-397G17.1, FSHB, IGKV1OR22-1, RP11-149F8.4, RP11-10L12.1, CTD-2014N11.3, MRPS18BP2, TPSD1, TSPY5P, RP11-477J21.2, MTND4P10
